ZNF548 (zinc finger protein 548)
Homo sapiens, ChEA3 tissue library, breast

Content: genes co-expressed with the factor in samples of this tissue

Co-expressed genes (300):
MTND2P3, RNASE11, RP11-444B24.2, RP11-79J24.1, RP11-1324A7.2, OR2A14, RP11-655B23.1, FAM163A, RP11-667K14.8, AMER2, AGGF1P8, LAMTOR3P2, RP11-281O15.5, NXT1P1, RBMXL1, RP11-756D7.1, OR4C9P, RP11-368M16.8, SUCLG2P2, PMS2P11, GPR75, ARL4AP1, RP11-262M14.2, TRAV8-3, FAUP2,
RP11-552E4.3, AGGF1P7, RP11-271K11.1, ATP1B3P1, ZMYM6, C12orf56, LSM3P4, RPS27AP14, PSMD11, FLVCR1, RPL5P19, RP11-382D8.3, HSP90AA5P, CTD-3214H19.12, USP11, RBMXP1, RP1-15D7.1, PPP6R2P1, PSMA6P1, OR2A25, ACTBP12, PLEKHA3P1, RP11-129H15.4, AGGF1P4, SEC14L3,
SETD1A, RP11-74M13.5, ZNF663P, OR4A49P, AC105443.2, AGGF1P5, IGHV3-35, KRT8P17, NXT1, TOX4P1, CTD-3222D19.2, FAUP1, RP11-381O7.3, RPL7P56, FNTB, FBXW4P1, RP11-113C12.4, PRMT1P1, DEFB108B, AC131097.4, CARMIL3, BTBD6P1, TEX13A, EBLN2, ZNF44,
SUPT20HL2, CTD-2014N11.1, PRKD2, CDK5RAP1, ZNF17, ARL8A, RFC5, DUS3L, RP11-182N22.7, GYPE, USP16, RP11-162O14.1, RP11-162O14.2, AC096582.9, RP11-126O22.6, S1PR4, ARHGDIG, RP11-718B12.1, RP11-213G2.5, TBC1D29P, RRN3P1, PSAT1P2, RP11-798G7.4, GGNBP1, HLA-T,
AC002400.1, SACK1C, RBM48, NFATC3, ZNF382, RPL7P50, RP11-435I10.3, DDX39A, RINL, PECR, TSSK2, CALN1, OR2A12, SMIM21, ZNF529, HSFY1, TRIM33, CTC-484M2.1, XRRA1, RP11-543B16.2, NBPF17P, CFAP299, CTD-2265D6.2, RP11-126O22.8, FAM27D1,
PRELID1P1, SYCP2L, TRIM60, MAP7D2, UBE2FP1, HIGD2B, NR2C1, RP11-548H18.2, RP11-621K7.1, BRD8, BMS1P17, GUK1, RIMS1, KDM2B, RPL13AP23, PINLYP, TPT1P3, USP9YP21, AC009414.1, RPL32P9, RP11-383G6.4, RP11-325E5.4, ZNF101, RP11-33O4.2, FAM131A,
RP11-23E10.4, NPM1P43, GABRG3, BTBD6, MID1IP1, TRAV9-2, SYTL4, AC016734.2, RP4-734P14.4, POLN, RP11-995C19.2, RP11-253E3.1, SLC5A7, CTD-2651B20.4, RBMXP4, VSTM4, HAVCR1, RP11-468E2.4, NBPF12, IRF9, JMY, HSPA8P4, FDXACB1, AC129778.2, RP11-34P1.1,
CALM1P2, EP300, POMZP3, NSDHL, RP11-314A20.1, PM20D1, CIMIP4, NHEJ1, RP11-368M16.9, RPH3A, THOC1, FUT3, CYP3A43, RP11-318K12.1, APBA2, HAUS6P1, MTND1P10, GDPD4, THOC5, RFXANK, VAX1, AGGF1P6, COPS7B, RP11-627K11.1, FAM117B,
ZBTB17, RPSAP13, HSPD1P3, GRIN3B, GDI2P1, RPP38, ACIN1, CALM1P1, LRIT3, PCDHA13, LGMNP1, ZNF233, SETP3, CDC14A, LRRIQ1, RPSAP49, CYLD, NR4A2, RHNO1, RP11-380N8.6, ACADL, VN1R20P, GFRAL, IGHVII-28-2, RP11-204C16.4,
RPL13AP25, TUBB8P10, SLC25A19, CH17-60O17.11, IGHVII-44-2D, RP11-762H8.2, GLRA2, CTA-351J1.1, RGS22, DLX4, ARSF, PPP4R3A, UBE2Q2P2, ODAD1, CCR8, SPATA18, PABPC1P11, RP11-104C4.2, NANOGNB, FTH1P12, UGT1A7, TIAM1, RPGRIP1L, GPR37L1, HSPD1P7,
PTGES3L, TOGARAM1, ZNF723, CHD3, KCNJ10, FAM182B, ZNF404, SF1, TDRD9, NOL9, RP11-193E15.4, CEP41, MTND4P30, HSPD1P5, PHLPP1, GPX6, CYSLTR2, FAM216B, CLEC4D, GPAA1P2, RP11-192C21.1, CNTF, IFI16, SCB-64M4.1, TMEM115,
MTND6P3, RPL23AP66, RPS2P32, FOXI2, RP11-333E13.2, RP11-548K12.1, RP11-166B2.1, ZNF99, GPR21, BNC2, LINC00674, FTH1P21, XYLB, SLC9A4, SETP8, RP11-574M7.1, KRTAP9-6, ATF4P1, ATF4P2, GPR63, C20orf144, TRBC2, CEP164P1, RPL7P24, PLEKHG7
